LVRN (Homo sapiens): relations recorded in curated interaction databases

LVRN interacts with GRN (IntAct) [PMID 32814053]; IFIT3 (IntAct/BioGRID) [PMID 25416956]; LMNA (BioGRID) [PMID 24623722]; SMAD4 (BioGRID) [PMID 15761153]; WFS1 (IntAct) [PMID 32814053].